respiratory tract infection
Homo sapiens, Harmonizome dataset HPO Gene-Disease Associations

An infection of the upper or lower respiratory tract. (Human Phenotype Ontology, HP_0011947)

Link: http://compbio.charite.de/hpoweb/showterm?id=HP:0011947
Set type: phenotype
Association: gene-phenotype associations by mapping disease genes to disease phenotypes
Measurement: association by data aggregation

Genes (288):
IKBKB, RAB3GAP2, OFD1, SCNN1A, GUSB, TBL2, CD3E, PIK3R1, CTLA4, ASAH1, COL6A3, UNG, CCNO, NIPAL4, SNX10, PNP, TBX6, SMPD1, IRAK4, RTEL1, TERT, ELANE, ODAD3, PRPS1, DNAAF19,
SCNN1B, WRAP53, ITGA3, BTK, IGLL1, BLM, TBCE, CORO1A, NCF2, CARD9, GBA1, ARID1B, RSPH4A, CCDC40, RFXAP, DRC1, LYST, NBN, ELN, PRTN3, BIRC3, CCBE1, DOCK8, LIMK1, RFXANK,
CASP8, WDR19, STAT1, RSPH9, CD8A, IGHM, MS4A1, CTC1, TPM3, NIPBL, BLNK, RSPH1, CXCR4, ALOX12B, MBTPS2, TERC, EPG5, GLB1, WASHC5, DCTN4, TGM1, MECP2, FUCA1, ALMS1, PEPD,
GALNS, SMARCA4, IKBKG, MCM4, CLIP2, FOXP1, IL17RA, COL6A1, PTPN22, ROR2, G6PC3, IL21R, NFIX, MYO5A, AGA, DNAAF5, GNS, DSG1, IL21, CFTR, DNAH5, NOTCH2, FBN1, SLC52A3, SELENON,
RFX5, DNAAF3, GATA2, GTF2IRD1, ODAD1, TCF3, NCF1, KAT6B, BAZ1B, INSR, RANBP2, SLC46A1, SGSH, TCIRG1, WAS, TNFRSF13B, POLE, SOX11, FCN3, FBLN5, PLCG2, SPINK5, LAMA3, COL6A2, COL2A1,
MYL2, IL17F, FMO3, ODAD2, DNAAF11, RYR1, MGP, NCF4, ICOS, CD19, NECTIN1, JAGN1, DLL3, PCNT, DNAI2, GAA, ZMYND10, ITGA7, ACTA1, CREBBP, NAGLU, SMARCE1, ADAMTSL2, DYNC2I2, NOTCH3,
DRC2, HACD1, CARD11, STAT3, ADA, NOP10, COG4, AICDA, CIITA, CD79A, VPS13A, STING1, DNAH11, USB1, ORC6, CHRM3, RFC2, RPGR, SLC35C1, TSC1, CYBB, DNAL1, NFKBIA, WIPF1, SLC12A6,
SFTPA2, SH2D1A, PRKCD, SFTPC, DNAI1, DNMT3B, RAG2, LAMTOR2, TAP2, TRAF3IP2, ZBTB24, TPM2, ACP5, SLC26A2, TAP1, GNPTAB, TCTN3, ZAP70, TAPBP, RAG1, PIK3CD, CRKL, SCN9A, DNAAF1, KMT2D,
TGFB1, ALPL, NSD2, TNFSF11, TNFSF12, AK2, CCDC22, ATM, FCGR3A, PLG, NELFA, CLCN7, IL2RG, NDN, SMN1, TNFRSF11A, CYP4F22, INPPL1, PLP1, UNC119, JAK3, LRRC8A, CD81, CYBA, NME8,
LRBA, MAPK1, FAT4, MALT1, CFAP298, WFS1, ARID1A, IDUA, GTF2I, TRPS1, TYK2, NHP2, CTSC, HLA-B, C1R, STX1A, DDR2, ARSB, CISD2, PSAP, HGSNAT, NFKB2, SCNN1G, SNRPN, CD79B,
SPAG1, SGCG, ECM1, WNT5A, PEX13, RUNX2, DNAAF2, CD3D, LCK, LIPN, CFI, SMARCB1, COL11A2, PGM3, TSC2, NKX2-1, MANBA, LETM1, CR2, ELP1, BCR, DKC1, FLNA, CD3G, EHMT1,
DCLRE1C, CLEC7A, DNAAF4, CCDC39, HYDIN, TNFRSF13C, PLOD1, OCRL, TINF2, UMPS, TNFRSF1A, HLA-DPB1, ABCA12
